# gluconolactonase activity

Organism: Rattus norvegicus
Source: Gene Ontology annotations
Aspect: molecular function
Evidence codes: IBA biological aspect of ancestor; IDA direct assay; IEA electronic annotation; ISO sequence orthology; ISS sequence or structural similarity

Catalysis of the reaction: D-glucono-1,5-lactone + H2O = D-gluconate.

Genes annotated directly (1):
- Rgn (regucalcin): enables, IDA PMID:16585534; IEA; ISS; IBA; 1 more

Identifier: GO:0004341
Parent terms: is a carboxylic ester hydrolase activity
